# spermine biosynthetic process

Organism: Rattus norvegicus
Source: Gene Ontology annotations
Aspect: biological process
Evidence codes: IBA biological aspect of ancestor; IDA direct assay; IEA electronic annotation; IMP mutant phenotype; ISO sequence orthology

The chemical reactions and pathways resulting in the formation of spermine, a polybasic amine found in human sperm, in ribosomes and in some viruses and involved in nucleic acid packaging.

Genes annotated directly (5):
- Odc1 (ornithine decarboxylase 1): involved in, IEA; ISO
- Smsl1 (spermine synthase like 1): involved in, IMP PMID:8494549; IEA; IBA; ISO
- Sms (spermine synthase): involved in, IMP PMID:8494549; IEA; ISO
- Srm (spermidine synthase): involved in, ISO
- Amd1 (adenosylmethionine decarboxylase 1): involved in, IDA PMID:10430362; IMP PMID:10712236; IDA PMID:1415709; IEA; 2 more

Identifier: GO:0006597
Synonyms: spermine anabolism; spermine biosynthesis; spermine formation; spermine synthesis
Parent terms: is a polyamine biosynthetic process; is a spermine metabolic process
